# Intellectual Developmental Disorder with Behavioral Abnormalities and Craniofacial Dysmorphism with or without Seizures

Organism: Rattus norvegicus
Source: Rat Genome Database disease ontology annotations
Evidence codes: ISO sequence orthology

A disease characterized by impaired intellectual development or developmental delay of varying severity with impaired motor skills and language delay. Macrocephaly, obesity, and overgrowth are frequently seen. Approximately half of patients experience seizures, and neurobehavioral disorders including autism are usually present.

Genes annotated directly (2):
- Cic (capicua transcriptional repressor): ISO from ClinVar PMID:25741868
- Phf21a (PHD finger protein 21A): ISO from OMIM; ISO from ClinVar PMID:22770980

Identifier: DOID:9004521
Synonyms: IDDBCS; NEDMS; NEURODEVELOPMENTAL DISORDER WITH MACROCEPHALY AND WITH OR WITHOUT SEIZURES; PHF21A-RELATED CONDITION; PHF21A-RELATED DISORDERS
Parent terms: is a epilepsy; is a Macrocephaly; is a Neurodevelopmental Disorders
